MAFG-DT
Homo sapiens, Enrichr library lncHUB lncRNA Co-Expression

Set type: genes whose expression correlates most with the named gene across public RNA-seq samples
Resource: https://amp.pharm.mssm.edu/lnchub/

Genes (100):
- ALYREF (Aly/REF export factor)
- ANAPC11 (anaphase promoting complex subunit 11)
- ANTKMT (adenine nucleotide translocase lysine methyltransferase)
- ARL16 (ARF like GTPase 16)
- ARMC7 (armadillo repeat containing 7)
- ASPSCR1 (ASPSCR1 tether for SLC2A4, UBX domain containing)
- ATRIP (ATR interacting protein)
- B3GALT6 (beta-1,3-galactosyltransferase 6)
- BCL7C (BAF chromatin remodeling complex subunit BCL7C)
- BOLA2B (bolA family member 2B)
- C19orf73 (chromosome 19 open reading frame 73)
- C1orf35 (chromosome 1 open reading frame 35)
- CBX8 (chromobox 8)
- CCDC137 (coiled-coil domain containing 137)
- CCDC142 (coiled-coil domain containing 142)
- CENPX (centromere protein X)
- CEP131 (centrosomal protein 131)
- CHMP6 (charged multivesicular body protein 6)
- COMMD5 (COMM domain containing 5)
- CPSF4L (cleavage and polyadenylation specific factor 4 like)
- DPM2 (dolichyl-phosphate mannosyltransferase subunit 2, regulatory)
- DUS1L (dihydrouridine synthase 1 like)
- DYNC2I2 (dynein 2 intermediate chain 2)
- EEF2KMT (eukaryotic elongation factor 2 lysine methyltransferase)
- ELOB (elongin B)
- EXOSC4 (exosome component 4)
- FAAP100 (FA core complex associated protein 100)
- FAM174C (family with sequence similarity 174 member C)
- FOXK2 (forkhead box K2)
- GFER (growth factor, augmenter of liver regeneration)
- GPS1 (G protein pathway suppressor 1)
- HSPBP1 (HSPA (Hsp70) binding protein 1)
- JMJD4 (jumonji domain containing 4)
- LAGE3 (L antigen family member 3)
- LAMTOR4 (late endosomal/lysosomal adaptor, MAPK and MTOR activator 4)
- LBHD1 (LBH domain containing 1)
- LRRC45 (leucine rich repeat containing 45)
- LSM7 (LSM7 homolog, U6 small nuclear RNA and mRNA degradation associated)
- MCRIP1 (MAPK regulated corepressor interacting protein 1)
- MIF4GD (MIF4G domain containing)
- MKS1 (MKS transition zone complex subunit 1)
- MLST8 (MTOR associated protein MLST8)
- MRPL12 (mitochondrial ribosomal protein L12)
- MRPL28 (mitochondrial ribosomal protein L28)
- MRPL38 (mitochondrial ribosomal protein L38)
- MRPL53 (mitochondrial ribosomal protein L53)
- MRPL55 (mitochondrial ribosomal protein L55)
- MRPL58 (mitochondrial ribosomal protein L58)
- MRPS34 (mitochondrial ribosomal protein S34)
- MRPS7 (mitochondrial ribosomal protein S7)
- MTX1 (metaxin 1)
- MZT2A (mitotic spindle organizing protein 2A)
- MZT2B (mitotic spindle organizing protein 2B)
- NABP2 (nucleic acid binding protein 2)
- NAT9 (N-acetyltransferase 9)
- NAXE (NAD(P)HX epimerase)
- NDUFAF8 (NADH:ubiquinone oxidoreductase complex assembly factor 8)
- NENF (neudesin neurotrophic factor)
- NME1 (NME/NM23 nucleoside diphosphate kinase 1)
- NPRL3 (NPR3 like, GATOR1 complex subunit)
- NR2C2AP (nuclear receptor 2C2 associated protein)
- NT5C (5', 3'-nucleotidase, cytosolic)
- NTHL1 (nth like DNA glycosylase 1)
- NUBP2 (NUBP iron-sulfur cluster assembly factor 2, cytosolic)
- OGFOD3 (2-oxoglutarate and iron dependent oxygenase domain containing 3)
- OXLD1 (oxidoreductase like domain containing 1)
- PAFAH1B3 (platelet activating factor acetylhydrolase 1b catalytic subunit 3)
- PAGR1 (PAXIP1 associated glutamate rich protein 1)
- PAXX (PAXX non-homologous end joining factor)
- PGP (phosphoglycolate phosphatase)
- POLR3K (RNA polymerase III subunit K)
- POP7 (POP7 ribonuclease P/MRP subunit)
- PRR19 (proline rich 19)
- PSMG3 (proteasome assembly chaperone 3)
- PUSL1 (pseudouridine synthase like 1)
- PYCR1 (pyrroline-5-carboxylate reductase 1)
- PYCR3 (pyrroline-5-carboxylate reductase 3)
- RAC3 (Rac family small GTPase 3)
- RFNG (RFNG O-fucosylpeptide 3-beta-N-acetylglucosaminyltransferase)
- ROMO1 (reactive oxygen species modulator 1)
- RPUSD1 (RNA pseudouridine synthase domain containing 1)
- RUVBL2 (RuvB like AAA ATPase 2)
- SAC3D1 (SAC3 domain containing 1)
- SNRNP25 (small nuclear ribonucleoprotein U11/U12 subunit 25)
- SSNA1 (SS nuclear autoantigen 1)
- SURF2 (surfeit 2)
- TBL3 (transducin beta like 3)
- TEDC1 (tubulin epsilon and delta complex 1)
- TEDC2 (tubulin epsilon and delta complex 2)
- THOC6 (THO complex subunit 6)
- TLCD1 (TLC domain containing 1)
- TSEN54 (tRNA splicing endonuclease subunit 54)
- TSSC4 (tumor suppressing subtransferable candidate 4)
- UQCC3 (ubiquinol-cytochrome c reductase complex assembly factor 3)
- ZMYND19 (zinc finger MYND-type containing 19)
- ZNF205 (zinc finger protein 205)
- ZNF48 (zinc finger protein 48)
- ZNF593 (zinc finger protein 593)
- ZNF668 (zinc finger protein 668)
- ZNHIT2 (zinc finger HIT-type containing 2)
